anisometropia
Homo sapiens, Harmonizome dataset DISEASES Text-mining Gene-Disease Association Evidence Scores

Set type: disease
Association: gene-disease associations from automated text-mining of biomedical literature
Measurement: association by text-mining

Genes (34):
- DPT (dermatopontin)
- DDT (D-dopachrome tautomerase)
- IFITM2 (interferon induced transmembrane protein 2)
- DSE (dermatan sulfate epimerase)
- OR2B2 (olfactory receptor family 2 subfamily B member 2)
- EARS2 (glutamyl-tRNA synthetase 2, mitochondrial)
- A1CF (APOBEC1 complementation factor)
- PTCH1 (patched 1)
- SACK1H (scaffolding CK1 anchoring protein H)
- MBD5 (methyl-CpG binding domain protein 5)
- AXL (AXL receptor tyrosine kinase)
- CFAP74 (cilia and flagella associated protein 74)
- GCNT2 (glucosaminyl (N-acetyl) transferase 2 (I blood group))
- THEM4 (thioesterase superfamily member 4)
- NF1 (neurofibromin 1)
- CYCS (cytochrome c, somatic)
- EED (embryonic ectoderm development)
- MATK (megakaryocyte-associated tyrosine kinase)
- CHD7 (chromodomain helicase DNA binding protein 7)
- OR10T2 (olfactory receptor family 10 subfamily T member 2)
- GRIN2A (glutamate ionotropic receptor NMDA type subunit 2A)
- PFN2 (profilin 2)
- SLC5A7 (solute carrier family 5 member 7)
- GRIN2B (glutamate ionotropic receptor NMDA type subunit 2B)
- MPZ (myelin protein zero)
- PPT1 (palmitoyl-protein thioesterase 1)
- CTSC (cathepsin C)
- PAX6 (paired box 6)
- OPRM1 (opioid receptor mu 1)
- PER1 (period circadian regulator 1)
- EIF2AK3 (eukaryotic translation initiation factor 2 alpha kinase 3)
- FGFR3 (fibroblast growth factor receptor 3)
- LCK (LCK proto-oncogene, Src family tyrosine kinase)
- FGFR2 (fibroblast growth factor receptor 2)
